Organism: Rattus norvegicus
Source: Alliance of Genome Resources disease annotations
Evidence codes: IEA electronic annotation

Associated genes (1):
- Pdx1 (pancreatic and duodenal homeobox 1): implicated via orthology, IEA based on PDX1 (Hsa), Pdx1 (Mmu)

Disease: maturity-onset diabetes of the young type 4
A maturity-onset diabetes of the young that has material basis in mutation in the PDX1 gene on chromosome 13q12.2.
Identifier: DOID:0111103
Synonyms: maturity-onset diabetes of the young 4; maturity-onset diabetes of the young, type IV; MODY4; MODY, type 4
Parent terms: is a maturity-onset diabetes of the young
